Organism: Homo sapiens
Source: ChEA3 tissue library, muscle
Content: genes co-expressed with the factor in samples of this tissue

Co-expressed genes (300):
NEUROG2, KHDC1L, RFPL1, TRIM64FP, RFPL2, PRAMEF13, RP11-366M4.8, TRIM49C, NT5C1B-RDH14, PRAMEF9, TPRX1, PRAMEF36P, PRAMEF26, KRT19P1, TRIM43, SLC34A2, PRAMEF33, PRAMEF25, CCNA1, TRIM64, TRIM43CP, CTB-25J19.1, CTC-360J11.5, CTD-2132H18.5, RP11-366M4.14,
FAM90A27P, TPRX2, PNP, NT5C1B, TRIM43B, ALYREF, TRIM51BP, AC073135.2, RP11-554D14.4, TRIM51CP, RP11-60C6.8, KHDC1P1, RP11-432M8.2, STARP1, PRAMEF15, PRAMEF8, NXF1, FAM90A28P, FRG2B, KLF18, RP11-321E2.13, FAM90A25P, C1DP2, NLRP4, RP11-56P9.4,
RP11-432M8.17, RP11-257K9.8, RFPL3S, TRIM53CP, TRIM51, HNRNPCL2, ZSCAN5C, AC073135.3, TRIM51EP, ZSCAN4, RP11-60C6.5, RFPL4B, RP11-123G9.1, TRIM48, MBD3L5, PRR23D2, HNRNPCL3, FOXR1, ZNF705EP, RPL7P35, RP11-506B6.7, ZSCAN5DP, RP11-265D19.6, PRR23D1, PRAMEF28P,
PRAMEF20, ODC1, RP11-313I2.10, ZNF280A, TRIM51DP, DNTT, RP11-440D17.5, RP11-432M8.11, TRIM49B, GTF2F1, CTC-512J14.5, PRSS58, PRAMEF14, ZNF705A, CTC-360J11.6, PRAMEF6, FRG2, RBBP6, ZNF217, RP11-432M8.13, RP11-60C6.6, RP11-432M8.8, FAM90A2P, RBMXP4, DEFB119,
PRAMEF5, TRIM64EP, ZNF705D, RFPL3, CTD-2325A15.3, PRAMEF12, KDM4E, ATP5PBP3, TRIM51HP, FAM90A17, RP11-56P9.11, RP11-321E2.5, PRAMEF1, DUXA, SIAH1, MBD3L2, ALPG, FRG2EP, SSU72L5, RP11-360K13.2, LEUTX, AL008723.1, RP11-735A19.2, HNRNPCL1, SSU72L4,
RP11-321E2.6, TRIM51G, AC004870.5, KLF17, RP11-432M8.9, PRAMEF17, TRIM53BP, TAF4B, PRAMEF11, ZSCAN5B, MBD3L3, TRIM51FP, RP11-707M1.9, DPPA3, INSM1, C1DP3, RP11-72M10.5, EOMES, FAM90A10, ZNHIT6, TRIM53AP, PRAMEF10, NFYA, RP11-435F17.3, PRAMEF18,
AL031601.4, PHB1P11, SPANXN3, SRSF8, PRELID3BP4, RP11-107P7.1, FRG2C, DUSP21, PRAMEF22, DBR1, CTR9, RP11-366M4.19, SNAI1P1, B3GALNT2P1, TFIP11, RP11-432M8.3, SSU72L2, RP11-357K9.2, RP11-738O11.9, RP11-440D17.1, PRAMEF34P, RP11-351I21.7, ZNF705G, C1DP4, TRIM64B,
RP11-313I2.7, PRAMEF30P, USP17L8, PRAMEF7, KRT8P50, SLC10A4, CKBP1, ZNF551, CLEC17A, SPTY2D1, ATP5PBP7, PRELID3BP6, AC018892.8, BHLHE22, RP11-72M10.8, CTC-287O8.1, ZNF679, TRIM49D1, ZNF214, RP11-1236K1.8, FAHD2P1, OR2B6, RP11-321E2.11, RP11-63E5.1, PRAMEF27,
PTP4A1, AC009237.4, PRAMEF2, CTB-14A14.2, ZIM3, RP11-10F11.3, TRIM49D2, MED26, RP11-1217F2.22, EEF1A1P36, RP11-1195F20.7, OR2W6P, SRRT, BRDTP1, HMGB3P23, ARC, BECN2, RP11-321E2.10, RP11-456P18.2, FBXO33, PSPN, H1-6, PRAMEF4, RP11-88I21.1, FAM90A23,
RP11-432M8.19, RP11-219H23.2, RP11-292I17.1, SETP21, RP11-365H23.1, TAS2R2, ZNF735, DDIAS, FAM90A9, FAM90A13, RP11-163O19.16, SIRT1, PIGHP1, PRAMEF32P, KLHL15, RP11-471N19.1, SOX9, AC084121.17, USP29, MAP2K4P1, RP11-314N2.2, ALG1L9P, CT476828.11, CT476828.22, EIF4A3,
SYNJ1, RP1-102E24.6, PRAMEF35P, RP11-707M1.7, TRIM64DP, RP11-358N4.6, FOXO1B, PRR20A, PRR20B, PRR20D, PRR20E, AVPI1, TRIM64C, ZNF705B, CDKN2AIP, TRIM49, PRR20C, FRG2FP, TRIM36, EMBP1, FAM90A7, OXSR1, YTHDC1, UBTFL6, SPANXN5,
C8orf33, PIN1P1, RP1-131F15.2, KPNA2, UBE2FP1, RP11-680E19.2, FAM218A, SPAG11A, TRIM60, SSU72L6, RFPL4A, PABPN1, RP11-72M10.2, CCNP, UBTFL7, TRPC5OS, LIPF, FAM90A4P, NUP58P1, RP11-432M8.12, FTLP16, UTS2, SPMAP2, HNRNPF, DEFB103A

Transcription factor: ZNF296 (zinc finger protein 296)
